Disease: hypertrophic cardiomyopathy 17
Species: Homo sapiens
Database: Rat Genome Database disease ontology annotations
Description: A familial hypertrophic cardiomyopathy that has material basis in heterozygous mutation in the junctophilin gene (JPH2) on chromosome 20q12.
Identifier: DOID:0110323
Synonyms: cardiomyopathy familial hypertrophic 17; CMH17
Parent terms: is a familial hypertrophic cardiomyopathy
Evidence codes: IAGP association of genotype and phenotype

Genes annotated directly (1):
- JPH2 (junctophilin 2): IAGP from ClinVar; IAGP from OMIM; IAGP from ClinVar PMID:17476457; 5 more
